# neurotransmitter secretion

Organism: Homo sapiens
Source: Harmonizome dataset GO Biological Process Annotations 2025
Set type: biological process
Association: gene-biological process associations from curated gene annotations
Measurement: association by literature curation

The regulated release of neurotransmitter into the synaptic cleft. A neurotransmitter is any of a group of substances that are released on excitation from the axon terminal of a presynaptic neuron of the central or peripheral nervous system and travel across the synaptic cleft to either excite or inhibit the target cell. Among the many substances that have the properties of a neurotransmitter are acetylcholine, noradrenaline, adrenaline, dopamine, glycine, gamma-aminobutyrate, glutamic acid, substance P, enkephalins, endorphins and serotonin. (Gene Ontology, GO_0007269)

Genes (36):
BEST1, BRSK1, CDK5, CPLX1, CPLX2, CPLX3, CPLX4, DNAJC5, DVL1, GRM4, HRH3, LIN7A, LIN7B, LIN7C, NRXN1, NRXN2, OTOF, PCLO, PDZD11, PIP5K1C, PPFIA3, PTPRN2, RAB3A, RIMS1, RIMS2,
SLC32A1, SNAP25, SNAPIN, SNCA, SNPH, STX1A, SYN2, SYT1, SYT10, UNC13A, VAMP2

Link: http://amigo.geneontology.org/amigo/term/GO:0007269
